Organism: Homo sapiens
Source: miEAA, miRWalk GO mature

microRNAs (13):
hsa-miR-17-5p, hsa-miR-23b-3p, hsa-miR-615-3p, hsa-miR-769-5p, hsa-miR-125b-5p, hsa-miR-192-5p, hsa-miR-505-3p, hsa-miR-18a-5p, hsa-miR-92b-3p, hsa-miR-15b-5p, hsa-miR-335-5p, hsa-miR-744-5p, hsa-miR-215-5p

microRNA set: GO0005981 regulation of glycogen catabolic process
